Isothrix sinnamariensis: curated Gene Ontology annotations
Source: UniProt-GOA
Evidence codes: ISS sequence or structural similarity

mitochondrial inner membrane (cellular component, GO:0005743)
- MT-CYB (Cytochrome b): located in, ISS
